Lupulella mesomelas elongae: curated Gene Ontology annotations
Source: UniProt-GOA
Evidence codes: ISS sequence or structural similarity

mitochondrial inner membrane (cellular component, GO:0005743)
- MT-CO2 (Cytochrome c oxidase subunit 2): located in, ISS

respiratory chain complex IV (cellular component, GO:0045277)
- MT-CO2: part of, ISS

cytochrome-c oxidase activity (molecular function, GO:0004129)
- MT-CO2: enables, ISS; contributes to, ISS
